Organism: Pseudomonas aeruginosa PAO1
Source: Gene Ontology annotations
Aspect: molecular function
Evidence codes: IEA electronic annotation

Genes annotated directly (1):
- mtlY (xylulose kinase): enables, IEA

GO term: D-xylulokinase activity
Catalysis of the reaction: D-xylulose + ATP = D-xylulose 5-phosphate + ADP + H+.
Identifier: GO:0004856
Parent terms: is a phosphotransferase activity, alcohol group as acceptor; is a carbohydrate kinase activity
